Organism: Mus musculus
Source: Gene Ontology annotations
Aspect: biological process
Evidence codes: IEA electronic annotation; IMP mutant phenotype; ISO sequence orthology; ISS sequence or structural similarity

Genes annotated directly (4):
- Aqp1 (aquaporin 1): involved in, ISS; IEA; ISO
- Arhgap35 (Rho GTPase activating protein 35): involved in, IMP PMID:18502760
- Nckap1 (NCK-associated protein 1): acts upstream of or within, IMP PMID:16831833
- Pdlim1 (PDZ and LIM domain 1 (elfin)): involved in, ISO; IEA

GO term: establishment or maintenance of actin cytoskeleton polarity
Any cellular process that results in the specification, formation or maintenance of polarized actin-based cytoskeletal structures.
Identifier: GO:0030950
Parent terms: is a actin cytoskeleton organization; is a establishment or maintenance of cytoskeleton polarity
